Organism: Homo sapiens
Source: Harmonizome dataset DepMap CRISPR Gene Dependency
Set type: cell line
Association: gene-cell line associations by sensitivity of cell line to gene knockdown
Measurement: relative cell proliferation

Genes (265):
PRL, TMEM40, CDKAL1, NUP210, CLDN14, RETNLB, MKRN2, CAMK1G, SLC6A1, MYO1B, THUMPD3, CNTROB, CGGBP1, LRCH4, PPARG, LHFPL4, SOX4, CYLD, PCDHGB2, CAND2, TMEM208, CALCR, KLF7, RALGPS2, MYL6,
PLA2G4E, ATP1B2, TRPM2, SLC22A11, GPR19, ZBTB4, AXIN1, MKRN2OS, SMURF2, ATP2B2, MYO9B, GIT1, SLC35A1, HCRTR2, ZNF106, FBXL17, CDV3, KIF20B, ERI1, DYRK1A, OR4N5, STAP1, EIF2A, WNT7A, SORT1,
INAVA, TFDP2, GRK2, ATPAF2, CSPG4, FUZ, KCNIP3, RUSC1, TMEM203, KIF2A, HDAC11, CCL14, CPNE9, GRHL2, DHX29, CHST10, SBF2, BTC, PPP1R14D, PLEKHB2, TMEM54, INKA2, NAA80, MACO1, GFRA2,
TNFAIP3, CNEP1R1, SLC22A25, ADGRL3, OIT3, RAB35, SYCP1, MAPK14, TRAF4, LEMD3, RAB20, CYB5R4, ZNF169, SCML4, GPX2, OR1Q1, CEP135, MOXD1, PCDHAC2, PDZK1, PLEKHG4, RNH1, JAG1, L3MBTL3, ERICH5,
CPNE2, OR10V1, PCDHB4, ASTL, SCGB1D2, PLA2G4F, CEBPB, MYO5A, CILK1, DIAPH1, AARSD1, TNRC6B, TYRO3, PPM1J, FBXO11, SAXO1, SSX2IP, SH3BP1, RNF25, CENPQ, KLF10, KRT78, UNC45A, PLCXD2, FSIP1,
RUNX1, TMEM87A, CATSPER2, SLC47A1, PCDH9, MED23, OR4D9, LGALS9C, IL17RE, NPAS4, TMEM252, AASDHPPT, SHC1, DOCK9, IL38, FCRL3, MTRFR, LARP7, ZIM2, ABCD3, NFKB2, ARNT, SOX9, H3-3B, WBP4,
CES1, CEP43, EXOC7, GBP5, CFAP410, OR6S1, PCBP3, MCIDAS, DHX58, GRK7, IGFBP6, FAM114A1, RILPL2, FAM219A, SPG11, CAMK2B, CAMKK2, MYH11, PRDM14, MARK2, RBM45, KHDC3L, PAQR6, GOLGA8M, RNF2,
RBM23, SCARF2, OLFML3, TMEM217, TGIF1, URAD, AANAT, SPICE1, RGSL1, PLPPR4, CLSTN2, OTOA, METTL5, IMPG2, SLC6A17, FLT3, IQSEC1, GNG10, IRF2BP2, LCE4A, IRS2, PRCP, ANKRD52, APC, UGCG,
PLA2G4D, CMIP, SFR1, IL1B, BRPF1, ITGB1, SORBS3, DNAJC19, OR5AU1, PCM1, PLD6, BARHL2, MPV17, KDM4E, TRHR, IL21R, UACA, SPTBN2, SLC38A7, FLII, SCAF4, LBP, TSC22D1, PPP1R35, COG7,
WDR19, MYO1A, HJV, ABCG5, ALDH5A1, MAFF, CCDC85B, SAMD4B, FBLN2, VPS36, NOTCH4, PREX2, GPR15, MRPL2, CCL3L3, DAP, DOCK5, ZSCAN25, LRRC37B, PM20D1, CCP110, KCTD19, WBP1L, YAP1, WRAP53,
MIX23, LCP2, METTL15, SLC25A20, ATP5PO, TBC1D8, ARHGEF7, CPXCR1, CRACDL, IFNA21, DNAJB12, JADE3, SMYD5, NFKBIA, MYH7

Gene list: 5637
Link: https://depmap.org/portal/cell_line/ACH-000905
